Organism: Danio rerio
Source: Gene Ontology annotations
Aspect: molecular function
Evidence codes: IDA direct assay; IEA electronic annotation; ISS sequence or structural similarity; TAS traceable author statement

Genes annotated directly (2):
- apela: enables, IDA PMID:24316148; IDA PMID:24407481; TAS (part of receptor ligand activity) PMID:31223282; IEA
- apln: enables, IDA PMID:30631305; TAS (part of receptor ligand activity) PMID:31223282; IEA; ISS

GO term: apelin receptor binding
Binding to an apelin receptor.
Identifier: GO:0031704
Synonyms: APJ receptor binding
Parent terms: is a neuropeptide receptor binding
